# Sacculation

Organism: Homo sapiens
Source: DisGeNET, all sources
Class: Anatomical Abnormality

Score below 0.1, mostly text-mined (14):
- FGF7 (fibroblast growth factor 7)
- FGFR2 (fibroblast growth factor receptor 2)
- FOXM1 (forkhead box M1)
- HLA-DRB1 (major histocompatibility complex, class II, DR beta 1)
- MARK1 (microtubule affinity regulating kinase 1)
- MST1 (macrophage stimulating 1)
- NR4A2 (nuclear receptor subfamily 4 group A member 2)
- SPINK1 (serine peptidase inhibitor Kazal type 1)
- TGFB1 (transforming growth factor beta 1)
- CILK1 (ciliogenesis associated kinase 1)
- NAT10 (N-acetyltransferase 10)
- TNRC6C (trinucleotide repeat containing adaptor 6C)
- PDCD1LG2 (programmed cell death 1 ligand 2)
- RBM45 (RNA binding motif protein 45)

UMLS: C0333113
